Organism: Homo sapiens
Source: Harmonizome dataset GO Biological Process Annotations 2025
Set type: biological process
Association: gene-biological process associations from curated gene annotations
Measurement: association by literature curation

Genes (11):
- MAT2A (methionine adenosyltransferase 2A)
- METTL16 (methyltransferase 16, RNA N6-adenosine)
- BHMT (betaine--homocysteine S-methyltransferase)
- AHCY (adenosylhomocysteinase)
- AHCYL2 (adenosylhomocysteinase like 2)
- MTRR (5-methyltetrahydrofolate-homocysteine methyltransferase reductase)
- GNMT (glycine N-methyltransferase)
- BHMT2 (betaine--homocysteine S-methyltransferase 2)
- MAT1A (methionine adenosyltransferase 1A)
- AHCYL1 (adenosylhomocysteinase like 1)
- MAT2B (methionine adenosyltransferase 2 non-catalytic beta subunit)

Gene set: S-adenosylmethionine metabolic process
The chemical reactions and pathways involving S-adenosylmethionine, S-(5'-adenosyl)-L-methionine, an important intermediate in one-carbon metabolism. (Gene Ontology, GO_0046500)
Link: http://amigo.geneontology.org/amigo/term/GO:0046500
